Organism: Homo sapiens
Source: ChEA3 tissue library, pancreas
Content: genes co-expressed with the factor in samples of this tissue

Co-expressed genes (300):
ZNF383, ZNF665, ZNF793, ZBTB8B, C2orf92, TSPAN10, MRPS17P1, ZNF556, NANOG, LRRC57, TCF23, SAG, ZNF527, ZNF26, ZNF713, FAM227A, HYKK, AP4S1, ZNF382, PDE6A, ZNF506, OPHN1, AGO3, CA5A, KIF6,
ZBTB8A, KCTD19, CFAP97D1, FCAR, RP11-111M22.2, C4orf36, IGHVII-30-43, TMEM266, HERC2P8, CCDC30, CRYBB2P1, CFAP74, ZNF70, HERC2P5, CRX, RPS6KA5, MORN3, PPP5D1P, ODF2L, CCDC122, SEPTIN7P2, CATSPER2, CYP4F8, PCDHGA6, NPFFR1,
ZNF8, CYP1A2, AC073065.3, ATP1A4, OR7D2, PCDHGA8, ORC4, C5AR2, CNKSR3, PSPN, KCNG4, FAM221A, GSG1, ZNF814, CEACAM22P, CCL16, ASB3, TSEN2, HINFP, TRIM73, ADGRD2, KPNA5, ZNF37BP, ZNF791, PINLYP,
ZNF101, MYCBPAP, TRMT9B, XPNPEP3, TMEM45A, PLEKHD1, ZNF19, CATSPERG, GK5, USP8, RP11-307A17.2, NOPCHAP1, FAM241A, RPAP2, GABPB2, TMEM212, DNAAF1, CTC-281F24.3, HLA-DQA1, MPV17L, MORC4, BLOC1S6, FRK, ZNF765, DRAXIN,
HAMP, SULT1B1, AC156455.2, GPALPP1, ARSG, SLC52A1, CHST12, LRIG2, SCAND2P, GOLGA2P5, RNFT2, PAAF1, CSPG4P12, STRC, AF111168.1, LCLAT1, GNRHR2, IL12RB1, SFXN2, ASTN2, TMEM116, XKR9, ZNF347, POU5F2, GTF2IRD2,
GYG2P1, SFT2D2, TCEANC2, KIAA1328, ZNF37A, DRC8, USHBP1, NUBPL, HELB, PCBD2, RAD51D, CYSLTR1, SLC2A11, MAS1, MRNIP, SLC35E3, SCAI, ASPA, IDO2, C12orf76, ZNF557, DMAC2L, NIBAN3, FSIP2, WDPCP,
MYLK3, ZBTB25, SPN, RILPL1, RP11-551L14.4, SLC25A45, LINC02210, ZNF280D, CDKL5, EFCAB6, ZC3H12D, EFHC1, RP11-153M7.3, PIGL, NEK5, AC004813.1, TBC1D8B, AC017081.1, AC017081.3, ZNF585A, MIPOL1, TIGD1, HTN1, MYO15A, BCAS4,
AC073333.1, ACSF3, ZC3H8, FAM228B, DCDC1, PDZD7, YIPF4, SLC13A4, COLEC12, BORCS8, DDHD1, KLHL33, ATP9B, ZNF490, TMEM192, ZNF605, NPAP1, XKR4, STARD9, SLC1A6, ZNF445, MDM4, INPP5B, CFAP69, GRM6,
DFFB, RYR3, FBXW12, ZNF774, ABCC9, CA5B, ATXN3, AL136097.1, TNFRSF9, EFCAB11, HERC2P9, ZNF529, SLC60A2, CICP27, C2orf81, RBM28, GLIPR1L2, GLB1L3, ZNF674, TMEM182, L2HGDH, LDHAL6CP, OLA1P3, ZNF829, PXMP4,
ZNF788P, N4BP2L2, ADAM32, RP11-124L9.2, HEMK1, RP11-153I24.5, SYNPO2L, SPATA17, SLC36A2, TRPV3, SPATA33, PEAK1, SRARP, PARP15, ZNF426, AMD1P4, FTO, RNF115, ZNF471, CORIN, CTCFL, TAF8, ZNF611, NMNAT1, INTU,
GRAMD4P3, LRRC2, GSTO2, ALOX12P2, CACNB4, MTO1, SPRYD4, PRSS40A, FBXL20, PTCHD1, PUS7L, TSLIG3C, EPB41L4A, CTD-2521M24.4, GTF2IP7, ACBD7, C2CD3, SPATA6L, CLN5, RP1L1, SLC27A5, SLC24A4, CCDC180, MAPKAPK5, ADIPOQ,
RP11-286N22.8, PRSS27, SSBP2, RPLP0P2, MOBP, OPRM1, ZNF419, CCDC27, ZNF7, RP11-583F2.1, ACSM2B, SLC26A8, CFLAR, WFDC1, YWHAQP5, TMEM78, ZNF169, ADAMTSL3, EYS, PEX26, ABHD1, LRRC74B, ZNF273, DZANK1, TMC2

Transcription factor: ZNF891 (zinc finger protein 891)
